NELL1 (Homo sapiens): relations recorded in curated interaction databases

NELL1 interacts with ATN1 (IntAct/BioGRID/HPRD) [PMID 16713569]; ATRAID (IntAct) [PMID 21723284]; ATXN7 (IntAct/BioGRID) [PMID 21078624]; C10orf88 (IntAct/BioGRID) [PMID 28514442]; CACNA1A (IntAct/BioGRID) [PMID 21078624]; CEP44 (IntAct/BioGRID) [PMID 28514442, 33961781]; CHEK1 (IntAct/BioGRID) [PMID 28514442]; DNTTIP2 (IntAct) [PMID 21723284]; DYRK1A (IntAct) [PMID 35914814]; EEF1A1 (IntAct) [PMID 21723284]; EGFL7 (IntAct/BioGRID) [PMID 28514442, 33961781]; EGFR (IntAct/BioGRID) [PMID 24189400]; EIF4B (IntAct) [PMID 21723284]; EIF5B (IntAct) [PMID 21723284]; EMILIN2 (IntAct/BioGRID) [PMID 28514442, 33961781]; FBLN1 (IntAct/BioGRID) [PMID 28514442, 33961781]; FBXO27 (IntAct/BioGRID) [PMID 28514442, 33961781]; GFI1B (IntAct/BioGRID/HPRD) [PMID 16713569]; HOXA1 (IntAct/BioGRID) [PMID 21653829]; LAMB2 (IntAct/BioGRID) [PMID 28514442]; LAMC1 (BioGRID) [PMID 33961781]; LTBP4 (IntAct/BioGRID) [PMID 28514442, 33961781]; MATN2 (IntAct/BioGRID) [PMID 28514442, 33961781]; MBD1 (IntAct/BioGRID) [PMID 21653829]; MEOX2 (BioGRID) [PMID 32296183].
NELL1 interacts with NELL2 (BioGRID) [PMID 33961781]; NEXN (IntAct) [PMID 21723284]; NICOL1 (IntAct/BioGRID) [PMID 28514442, 33961781]; NOL10 (IntAct) [PMID 21723284]; NUFIP2 (IntAct/BioGRID) [PMID 21653829]; OBSL1 (IntAct/BioGRID) [PMID 28514442, 31343991, 33961781]; PFKP (IntAct/BioGRID) [PMID 28514442, 33961781]; PLCG1 (IntAct) [PMID 21723284]; POLRMT (IntAct/BioGRID) [PMID 28514442, 33961781]; PPP4R3A (IntAct) [PMID 21723284]; PXDN (IntAct/BioGRID) [PMID 28514442, 33961781]; RSPH1 (IntAct) [PMID 35914814]; SLTM (IntAct) [PMID 21723284]; SSRP1 (IntAct) [PMID 21723284]; TIMP3 (IntAct/BioGRID) [PMID 28514442, 33961781]; TP53RK (IntAct/BioGRID) [PMID 28514442, 33961781]; TRIM25 (BioGRID) [PMID 29117863]; TRMT2B (IntAct/BioGRID) [PMID 28514442, 33961781]; TYW3 (IntAct/BioGRID) [PMID 28514442, 33961781]; ZNF260 (IntAct/BioGRID) [PMID 28514442, 33961781].